vesicle membrane tethering activity
Caenorhabditis elegans, Gene Ontology annotations

A membrane-membrane adaptor activity that provides the first point of contact and physically bridges the vesicle membrane and its target membrane prior to vesicle docking and fusion.

Identifier: GO:7770062
Synonyms: vesicle membrane tether activity; vesicle tethering activity
Parent terms: is a membrane-membrane adaptor activity
Aspect: molecular function
Evidence codes: IGI genetic interaction

Genes annotated directly (1):
- aex-6 (small monomeric GTPase): enables, IGI with rbf-1 PMID:22527519
